Parkinson's disease 19A
Mus musculus, Alliance of Genome Resources disease annotations

An early-onset Parkinson's diseas that has material basis in homozygous mutation in the DNAJC6 gene on chromosome 1p31.

Identifier: DOID:0060891
Synonyms: juvenile onset Parkinson's disease 19A; juvenile onset Parkinson disease 19A; PARK19A; Parkinson's disease 19, juvenile-onset; Parkinson disease 19, juvenile-onset
Parent terms: is a autosomal recessive disease; is a early-onset Parkinson's disease
Evidence codes: IEA electronic annotation

Associated genes (2):
- Dnajc6 (DnaJ heat shock protein family (Hsp40) member C6): implicated via orthology, IEA based on DNAJC6 (Hsa), aux (Dme)
- Gak (cyclin G associated kinase): implicated via orthology, IEA based on aux (Dme)
